L-tryptophan transmembrane transporter activity
Escherichia coli K-12, Gene Ontology annotations

Enables the transfer of L-tryptophan from one side of a membrane to the other. Tryptophan is 2-amino-3-(1H-indol-3-yl)propanoic acid.

Identifier: GO:0015196
Synonyms: L-tryptophan permease activity
Parent terms: is a aromatic amino acid transmembrane transporter activity; is a L-amino acid transmembrane transporter activity
Aspect: molecular function
Evidence codes: IDA direct assay

Genes annotated directly (2):
- aroP (aromatic amino acid:H(+) symporter AroP): enables, IDA PMID:4919744
- mtr (tryptophan:H(+) symporter Mtr): enables, IDA PMID:2061290
